Organism: Homo sapiens
Source: Harmonizome dataset GO Biological Process Annotations 2015
Set type: biological process

Genes (7):
ANK1, CRB2, LIN7A, LIN7B, LIN7C, LLGL1, PDZD11

Gene set: maintenance of apical/basal cell polarity
Retaining the established polarization of a cell along its apical/basal axis. (Gene Ontology, GO_0035090)
Link: http://amigo.geneontology.org/amigo/term/GO:0035090
